Organism: Schizosaccharomyces pombe
Source: Gene Ontology annotations
Aspect: cellular component
Evidence codes: IBA biological aspect of ancestor; IDA direct assay

Genes annotated directly (3):
- atg2 (autophagy-associated protein Atg2): is active in, IDA (existence overlaps cellular response to starvation) PMID:37553386; IBA
- atg5 (autophagy-associated protein Atg5): is active in, IBA
- hva22 (ER membrane organization protein, HVA22/TB2/DP1 family protein): is active in, IDA (existence overlaps cellular response to starvation) PMID:37553386

GO term: phagophore
A disk-like structure that expands, rounds up into a cup-shaped structure, and eventually closes around its cargo (for example cytoplasmic components) to become an autophagosome or Cvt vesicle.
Identifier: GO:0061908
Parent terms: is a cellular anatomical structure; part of cytoplasm
